negative regulation of hematopoietic progenitor cell differentiation
Homo sapiens, miEAA, miRPathDB GO Biological process mature

microRNAs (2):
hsa-miR-9-5p, hsa-miR-144-3p
